# regulation of g-protein coupled receptor protein signaling pathway

Organism: Homo sapiens
Source: Harmonizome dataset GO Biological Process Annotations 2015
Set type: biological process

Any process that modulates the frequency, rate or extent of G-protein coupled receptor protein signaling pathway activity. (Gene Ontology, GO_0008277)

Genes (135):
GPRASP1, ABHD6, MYH9, PRKCQ, SNX14, EDN1, RGS9BP, ARHGEF11, BECN2, RCVRN, SNX25, GPER1, GUCA1B, GIT1, PLCE1, RGS16, PPEF1, DTNBP1, ACP3, CNGA1, FNTA, KLK14, RGS2, CAV2, RGS7,
GRK1, DRD2, C3, GUCY2F, RGS22, ARRB2, METAP1, PDCL, RPGRIP1L, GRK4, ADCYAP1, RGS14, KCTD16, RGS10, NMT2, KLK5, RGS6, SYP, GPSM1, GNAT1, KCTD12, AKAP10, GNB5, NMT1, PDE6G,
RIC8B, GNG4, USP33, CNGB1, PPP1R9B, MGLL, ARRDC3, PTGDR2, LRRK2, GRM5, GUCA1C, RGS5, RGSL1, AXIN2, SNX13, ADRA2A, RGS13, PDE6A, PLCB1, CNTN2, GNB1, MGRN1, PDE6B, ADA, SAG,
TULP3, RGS21, AXIN1, KCTD8, GNG7, ADRB2, DYNLT1, HOMER2, RGS20, GRK3, GRK6, PDE4D, GRK7, ITGB1, NOS1, ARHGEF1, RGS3, SNCA, PRKCA, GRK2, RGS12, RGS18, CCL5, ARHGEF12, GSK3A,
GPR158, GRK5, METAP2, PDE6H, GUCA1A, DRD3, RHO, F2, RGS19, RGS11, RGS9, USP20, TMOD2, GNGT1, GPSM3, RGS8, RAMP1, RGS17, RAMP2, CXCL8, RAMP3, RASGRP4, GIT2, CRY1, GIPR,
ATP2B4, PALM, KLK6, RPH3AL, BICD1, RGS1, ADRB3, PLEK, RGS4, GUCY2D

Link: http://amigo.geneontology.org/amigo/term/GO:0008277
